Gene list: GOBP_REGULATION_OF_MITOCHONDRIAL_MEMBRANE_POTENTIAL
Species: Homo sapiens
Database: MSigDB 2026.2.Hs, GO biological process
Description: regulation of mitochondrial membrane potential
Exact source: GO:0051881

Members (59):
SLC4A11, BNIP3L, MAPT, MIR181B1, BCO2, PYCR1, MLLT11, BAX, PIP5KL1, PRKN, UCP2, PID1, CDKN2A, GOT1, SPART, PRELID1, SMAD3, HNF1A, ADORA2A, BAK1, PARK7, CCN6, MPV17, BCL2L1, RTL10,
PPA2, PRDX3, TSPO, NDUFC2, SOD1, BNIP3, DCN, VCP, ABCD1, ARL6IP5, SLC25A27, PMAIP1, MFN1, IFI6, TUSC2, PINK1, BAD, MYOC, ALB, STOX1, UBB, SRC, ADCY10, MUL1, PARP1,
ATP5IF1, RNF122, BOK, LRRK2, OPRD1, ABL1, FZD9, KDR, BCL2
